Organism: Homo sapiens
Source: Harmonizome dataset GeneRIF Biological Term Annotations
Set type: biological term
Association: gene-biological term associations from literature-supported statements describing functions of genes
Measurement: association by literature curation

Genes (9):
PAOX, SAT1, PPARG, TNF, RB1, TXN, SAT2, SMOX, NFKB1

Gene list: ssat
